Organism: Xenopus tropicalis
Source: Alliance of Genome Resources disease annotations
Evidence codes: IEA electronic annotation

Associated genes (1):
- LOC101733882 (L-gulonolactone oxidase): implicated via orthology, IEA based on Gulo (Rno)

Disease: scurvy
A nutritional deficiency disease that is characterized by vitamin C (ascorbic acid) deficiency and has symptom fatigue, weakness, anemia, petechiae, corkscrew hair, gingivitis, and poor wound healing.
Identifier: DOID:13724
Synonyms: Hypoascorbemia; Scorbutus; scurvies
Parent terms: is a vascular hemostatic disease; is a Ascorbic Acid Deficiency
